Organism: Mus musculus (genes given as human orthologs)
Source: Harmonizome dataset MPO Gene-Phenotype Associations
Set type: phenotype
Association: gene-phenotype associations from phenotyping studies of knockout mice
Measurement: association by various assays depending on phenotype

Genes (658):
ABCA1, ABCA12, ABCA3, ABCG1, ABL1, ACAN, ACHE, ACKR3, ADA, ADAM17, ADAMTS2, ADGRF5, ADIPOQ, ADK, ADM, ADORA1, ADORA3, ADRA2B, AFF4, AGRN, AHR, AIRE, AK7, ALDH1A3, ALPL,
AMPD3, ANO1, ANP32B, AP3B1, APOE, AQP1, AQP5, ARHGAP5, ARID4A, ARIH2, ASCL1, ASH1L, ATF2, ATF3, ATOH1, ATOX1, ATP1A2, ATP1A3, ATP2A1, ATP2A2, ATP7A, BAG3, BAG6, BCL6, BDNF,
BIN3, BLOC1S6, BMPER, BPIFA1, BPNT2, BRAF, BSG, C3AR1, C5, CACNA1A, CACNA2D2, CADPS, CALCB, CAPRIN1, CARD11, CARM1, CAV1, CBY1, CC2D1A, CCDC39, CCN2, CCR1, CCR2, CCR3, CCR4,
CD14, CD1D, CD300LF, CD44, CD47, CD72, CDK5, CDKN1C, CEBPA, CEBPD, CEBPE, CELSR3, CFTR, CHD2, CHRM1, CHRM2, CHRM3, CHRNB2, CHRNE, CHRNG, CHST11, CIROZ, CISD2, CISH, CITED2,
CLCA1, CLCN7, CLEC1B, CLEC4D, CLEC7A, CLIP3, CLP1, CMKLR1, COL11A1, COL1A1, COL27A1, COL2A1, COL4A1, COL5A2, COMMD3-BMI1, COX4I2, CRB3, CRH, CRHR1, CRLF2, CROCC, CRPPA, CSF2, CSF2RB, CTLA4,
CTSH, CTTN, CUL7, CUX1, CXADR, CXCR2, CXCR3, CXCR4, CYBA, CYLD, CYP1A2, CYP26B1, CYSLTR1, DACH1, DAW1, DBNL, DBT, DBX1, DCBLD2, DCC, DERL2, DGKD, DHCR7, DISP1, DKC1,
DLG1, DLX2, DLX5, DLX6, DMRT2, DNAAF2, DNAAF3, DNAAF4, DNAH1, DNAH11, DNAH5, DNAI1, DNM1L, DOCK1, DPCD, DPH1, DPPA4, DRD2, DSCAM, DTX1, DUSP1, DVL3, E2F2, E2F3, E2F4,
ECEL1, EDARADD, EDN2, EDNRA, EDNRB, EFEMP2, EFNB2, EFS, EGFR, EGLN1, EGR2, EIF4E2, ELK3, ELN, ENG, EP300, EPAS1, EPHA3, EPO, ERBB2, ERBB3, ESR2, EYA3, F13A1, FAS,
FASLG, FBLN1, FBLN5, FBN1, FBXO45, FBXW8, FCGR2B, FENDRR, FFAR2, FGF10, FGF18, FGF9, FGFR2, FGFR3, FGFRL1, FKBP1A, FKBP8, FLNA, FLNC, FOXC1, FOXC2, FOXD1, FOXF1, FOXG1, FOXM1,
FOXO3, FOXP2, FOXP3, FST, FSTL1, FUT8, FZD3, GAD1, GAK, GATA1, GBA1, GIT1, GIT2, GJA1, GLCE, GLI3, GLRA1, GLS, GNAS, GNB1, GPC3, GPHN, GPR132, GPR4, GPRC5A,
GREM1, GRIN1, GRK5, GSC, GSN, GSX2, HAS3, HAT1, HAVCR1, HCK, HCRT, HEG1, HELLS, HEY2, HHIP, HIF1AN, HIKESHI, HMGB1, HMGN5, HMOX1, HMOX2, HNF4G, HOPX, HOXA1, HOXA5,
HOXB2, HOXB4, HPS1, HSD11B1, HSPA5, HSPG2, HYDIN, ICAM2, ID1, IFNG, IGF1, IGF1R, IGF2R, IGHM, IGHMBP2, IHH, IKBKE, IKZF1, IL10, IL13RA1, IL17RA, IL17RB, IL2, IL22, IL25,
IL33, IL4, IL4R, IL5, IL6, ILF3, INPP5D, INPPL1, INSM1, ISL2, ITGA8, ITGA9, ITGB4, ITGB6, ITPA, IVNS1ABP, JAG2, JAM3, JARID2, JMJD6, KAT2A, KCNA2, KCNE3, KCNJ2, KCNK5,
KCNN3, KCNQ2, KDM6A, KIF1B, KIF27, KIF5A, KIT, KL, KLF7, KY, LACTB2, LAMC2, LAT, LBR, LDB3, LEP, LEPR, LGALS3, LGR5, LHX4, LILRB4, LIPA, LMF1, LMNA, LMNB1,
LMNB2, LOX, LPAR2, LPAR4, LPCAT1, LPL, LRP2, LRP4, LTA, LTB4R, LTBP4, LTC4S, LYST, LYZ, MADD, MAFB, MAN1A2, MAN2A1, MAP3K14, MAPK6, MAPK8IP3, MARK2, MCM2, MDFI, MECOM,
MECP2, MEG3, MET, MGRN1, MIA3, MIR155, MIR223, MKS1, MMP10, MMP9, MMUT, MN1, MNX1, MORF4L1, MRTFB, MSX1, MTM1, MUC5B, MUSK, MYCBP2, MYCN, MYD88, MYF5, MYF6, MYH11,
MYL11, MYOG, NABP2, NALCN, NCF1, NCKAP1L, NDFIP1, NDN, NDST1, NDUFS4, NEDD4L, NELL1, NEU1, NF1, NFE2L2, NFIB, NFKB1, NFKB2, NFKBIZ, NGFR, NIPAL3, NKX2-1, NKX3-2, NME5, NME7,
NMNAT2, NOS1, NOS2, NOS3, NPAS3, NPC1, NPC2, NPR1, NPSR1, NR3C1, NRG1, NTF3, NTRK2, NTRK3, NUBP1, ODAD2, ODAD3, OLIG2, OLIG3, P2RX2, PANX1, PARL, PASK, PAX3, PAX6,
PAX9, PBX3, PCMT1, PCSK5, PDGFA, PDGFB, PDGFRA, PDPN, PDS5A, PDS5B, PECAM1, PEX13, PEX5, PFDN1, PHF14, PHOX2A, PHOX2B, PITX3, PKD1, PKDCC, PKHD1, PLA2G4A, PLAGL1, PLAT, POLB,
POU3F1, PPME1, PRDM16, PRDX3, PRDX6, PRG2, PRKCQ, PRKDC, PRKN, PROP1, PROX1, PRRX1, PRX, PSAP, PSEN2, PTGDR, PTGER2, PTGER4, PTGES3, PTGS1, PTH1R, PTHLH, PTPN6, PTPRC, PTX3,
RAB38, RAF1, RAG2, RAPSN, RARB, RC3H1, RELA, RELB, RGN, RGS3, RIOX2, RIPPLY2, RNF128, ROBO1, ROBO3, ROCK1, ROPN1L, ROR1, ROR2, RORA, RSPO2, RUNX1, RUNX2, RUNX3, RYR1,
SC5D, SCARA5, SCG5, SCN10A, SCN2A, SCN8A, SCNN1A, SELENON, SERPINB1, SERPINB4, SERPINE1, SFN, SFTPA1, SFTPB, SFTPC, SFTPD, SH3BP2, SHARPIN, SIGLEC8, SIM2, SIRT1, SIX1, SKOR2, SLC12A5, SLC17A6,
SLC23A2, SLC27A4, SLC32A1, SLC5A3, SLC5A7, SLC6A9, SLIT3, SMAD9, SMPD1, SMPD3, SNAP25, SNX5, SOX10, SOX11, SOX2, SOX5, SOX6, SOX9, SP3, SP7, SPEF2, SPRED1, SPTA1, SSTR4, STAT6,
STIM1, STK36, STK40, STXBP2, SUCO, SULF2, SYK, SYNE1, TACR1, TANK, TBCE, TBX1, TBX18, TBX21, TBX22, TBXA2R, TCF15, TCF21, TCOF1, TEKT2, TGFB1, TGFB2, TGFB3, TGFBR1, TGFBR2,
TH, THBS1, THRB, TIE1, TIMP1, TIMP3, TIPE2, TK1, TLR2, TLR3, TLR4, TLR5, TLX3, TMEM38B, TMTC3, TNF, TNFAIP6, TNFRSF1A, TNFRSF1B, TNNI3, TOM1L2, TOMM5, TOP2B, TP53, TP73,
TPH1, TPH2, TPP1, TRAF3IP2, TRAF4, TREX1, TRPA1, TRPS1, TRPV4, TSHZ1, TSHZ3, TSLP, TTL, TTLL1, TUBB2B, TUBB3, UACA, UNC13A, UNCX, USP25, VEGFA, VIP, WNT2, WNT5A, WNT7B,
WT1, WWTR1, XRCC2, YBX1, YY1, ZAP70, ZEB1, ZFAND5

Gene list: abnormal respiratory system physiology
any functional anomaly of the pulmonary system; inability or reduced ability to intake and exchange oxygen and carbon dioxide with the environment (Mammalian Phenotype Ontology, MP_0002133)
Link: http://www.informatics.jax.org/searches/Phat.cgi?id=MP:0002133
